Organism: Danio rerio
Source: FishEnrichr library GO Biological Process GeneRIF Predicted zscore
Set type: genes predicted for the term from their co-expression with genes already linked to it

Genes (71):
pip5k1aa, egfl7, crip2, tpm4a, hey2, etsrp, smarca4a, gata5, rock2a, plxnb2a.1, mthfd1b, krt8, aqp1a.1, pak4, cad, ctcf, itga5, yap1, ncaph, ephb4b, smyd5, fermt2, frem1b, dusp6, slc16a1b,
fbl, wls, prpf8, creb3l2, racgap1, cdh5, rac1a, aqp8a.1, gata6, plod1a, ybx1, vangl2, sox18, ctnna1, amotl2a, dlc, actl6a, socs3a, stab2, spry4, acvrl1, gpc4, esco2, pard6gb, ehd1b,
il4r.1, kdrl, nucleolin, pcna, metap2b, sall4, cdt1, tnpo2a, akap12b, ajuba, heatr1, cxadr, ebf2, fgf3, flt4, ror2, arf1, dlx4b, sox11b, foxc1a, jdp2b

Set: regulation of vasculature development (GO:1901342)
